Organism: Homo sapiens
Source: Rat Genome Database disease ontology annotations
Evidence codes: IAGP association of genotype and phenotype; IMP mutant phenotype

Genes annotated directly (2):
- CAST (calpastatin): IMP PMID:17853947
- CHRNA1 (cholinergic receptor nicotinic alpha 1 subunit): IAGP from ClinVar; IAGP from OMIM; IAGP from ClinVar PMID:14719537; 4 more

Disease: congenital myasthenic syndrome 1A
A congenital myasthenic syndrome characterized by predominantly autosomal dominant inheritance of defects in postsynaptic neuromuscular junctions and early-onset progressive muscle weakness that has material basis in mutation in the CHRNA1 gene on chromosome 2q.
Identifier: DOID:0110663
Synonyms: CMS1A; congenital myasthenic syndrome 1A, slow-channel; congenital myasthenic syndrome, postsynaptic slow-channel
Parent terms: is a autosomal dominant disease; is a congenital myasthenic syndrome
